Disease: Myotonia fluctuans
Species: Homo sapiens
Database: Orphanet rare diseases and associated genes
Description: A form of potassium-aggravated myotonia (PAM) which is cold insensitive, dramatically fluctuating and profoundly worsened by potassium ingestion.
Identifier: ORPHA:99734
Parent terms: is a Potassium-aggravated myotonia

Associated genes (1):
- SCN4A (sodium voltage-gated channel alpha subunit 4): disease-causing germline mutation(s), PMID:7980103 PMID:8308722
